phosphatidylinositol-3,5-bisphosphate 3-phosphatase activity
Dictyostelium discoideum, Gene Ontology annotations

Catalysis of the reaction: 1-phosphatidyl-1D-myo-inositol 3,5-bisphosphate + H2O = 1-phosphatidyl-1D-myo-inositol 5-phosphate + phosphate + 2 H+.

Identifier: GO:0052629
Parent terms: is a phosphatidylinositol-3,5-bisphosphate phosphatase activity
Aspect: molecular function
Evidence codes: IBA biological aspect of ancestor

Genes annotated directly (3):
- DDB_G0289807 (hypothetical protein): enables, IBA
- DDB_G0289853 (hypothetical protein): enables, IBA
- DDB_G0289857 (hypothetical protein): enables, IBA
